Organism: Homo sapiens
Source: Enrichr library COVID-19 Related Gene Sets 2021
Set type: gene sets from coronavirus studies: infection signatures, host interactors and screen hits
Resource: https://maayanlab.cloud/covid19/

Genes (271):
AAK1, ABTB2, ADRM1, AEBP2, AFDN, AHCTF1, AHNAK, AHSG, AKAP11, AKT1, AKTIP, ALKBH5, ANKLE2, ANKRD39, ANLN, ANXA2, APBB2, APC, ARAF, ARHGAP23, ARHGEF12, ARHGEF2, ARHGEF5, ARPP19, ATL3,
ATRX, ATXN2L, BBX, BCL2L13, BCL9L, BMPR2, BOD1L1, BOP1, BRD1, C2CD2L, CBX8, CCDC6, CCZ1, CCZ1B, CDC20, CDC42EP3, CDCA2, CDCA7, CDK13, CDYL, CEP170, CHAF1A, CLASP1, CLIP1, CPSF7,
CTCF, CTNND1, CTPS1, CWC22, CWC25, DBN1, DBNL, DCDC2, DCP1A, DDX24, DDX54, DEPDC5, DKC1, DNMT1, DNTTIP1, DNTTIP2, DOCK7, DTL, DYNC1LI1, ECT2, EHMT2, EIF4B, ELAVL1, EMD, ENSA,
EP400, EPB41L1, EPS8, ETV3, EZH2, FAM53C, FBXO46, FHOD1, FLNC, FLRT3, FNBP1, GIGYF1, GPS1, GSK3A, GTF2I, H1-3, H1-5, HAT1, HAUS6, HIRIP3, HIVEP2, HJURP, HNRNPU, HPS5, IGF2BP2,
IL6ST, IQSEC1, IRF2BPL, JMJD1C, KAT7, KDM2A, KHDRBS1, KHSRP, KIAA0930, KIF13B, KIF2C, KIFC3, KLC2, LARP1, LARP4B, LIMA1, LLGL2, LMNA, LMNB1, LMNB2, LNPK, LRCH3, LUZP1, MACF1, MAP2K3,
MAP7D1, MAP7D3, MAPK1, MAPK3, MAPK9, MARCKS, MARK2, MAVS, MCM4, MDC1, MED1, MIEF1, MKI67, MLLT1, MSH6, MSL3, MTA2, MYO9B, NAP1L4, NCAPH, NCOA1, NCOR1, NCOR2, NEK9, NELFE,
NKTR, NOLC1, NONO, NPM1, NSRP1, NT5C2, NUP188, NUP210, NUP98, OTUD4, PALLD, PAPOLG, PBK, PCBP1, PCM1, PDLIM4, PDLIM7, PHC3, PHF6, PHLDB2, PIK3R4, PLEC, PLK1, POLA2, POM121,
POM121C, PPFIA3, PPHLN1, PPP2R5A, PRC1, PRICKLE2, PTPN1, PTPN14, RAB11FIP2, RAB3IP, RACGAP1, RANBP10, RANBP2, RAPGEF2, RAPH1, RB1, RBBP6, RBM17, RGS10, RIPOR3, RPA1, RPS10, RPS6KA3, RRP1B, RSBN1,
RSL1D1, SEC16A, SEPTIN7, SEPTIN9, SFSWAP, SGTB, SH2D4A, SH3D19, SHROOM2, SLAIN2, SLC16A1, SLC25A46, SLC4A4, SMPD4, SMTN, SNRPC, SNTB2, SORBS1, SP3, SPP1, SPTBN1, SRRM1, SRRM2, SRRT, SSRP1,
STMN1, STRN4, SUDS3, SURF6, SYNPO, TAB2, TAF7, TASOR, TBC1D4, TBC1D9B, TCOF1, TERF2, THRAP3, TJP1, TLN1, TMPO, TNS3, TOP2A, TOPORS, TOR1AIP1, TP53, TP53BP1, TPX2, TRIM24, TRIP12,
TTN, TUBB4B, UBAP2L, UBE4B, UFD1, VCL, VIM, WDR11, WDR44, WDR47, WIPF2, XRN2, YAP1, ZC3H13, ZC3H18, ZC3HAV1, ZEB1, ZNF638, ZNF687, ZSCAN18, ZYX

Gene list: 277 proteins down-regualated at 0h in SARS-CoV-2 infected cells from Bouhaddou et al. 2020
